# ventral tegmental area, left

Organism: Homo sapiens
Source: Harmonizome dataset Allen Brain Atlas Adult Human Brain Tissue Gene Expression Profiles
Set type: tissue
Association: gene-tissue associations by differential expression of gene across tissues
Measurement: gene expression by microarray

High expression (260):
NTSR1, SLC6A3, ALDH1A1, SDC1, EN1, CLPTM1L, IHH, KLHL1, SPCS3, PBX1, ZAR1, F13A1, NTN1, PYGL, ASMT, ACER2, TRPC6, LINC00261, KIF26B, NCAPG, ASB5, TH, RET, INS, CEP41,
CLDN1, RCAN2, GRB10, GRP, DDC, CHRNB3, UGGT1, MCC, LMOD3, FLJ30901, CHRNA5, RNF144B, SCUBE1, ST8SIA6, POU3F2, SYNRG, TFF3, SLC18A2, CPS1-IT1, SCRN1, OR7E156P, HMBOX1, GPR161, MAP3K20, SNX30,
C1QTNF7, FRMPD1, PYCR1, DMRTA2, DAPL1, LMX1B, DRD2, MBP, TMCC3, PDCL3, SGCD, MGC24103, FEV, HBA2, FCHSD2, CHRM5, KCNE4, MATN3, CYP27C1, CPS1, OR7E36P, MAST2, GBE1, SPATC1, YPEL2,
SLC10A4, PAIP2B, ADAMTS1, OSBPL10, OR1D5, DENND2A, MTURN, SEMA6D, SS18, SLC18A1, SLC12A7, TNS2, POMP, KANK4, SOX14, EPHB2, SDC2, GPR152, MYH11, TRPC5, CHRFAM7A, GAB2, TSGA10, SORD, CSAG3,
OC90, SLC6A4, ARHGAP11A, PTPN7, GATA3, DPYSL5, LOC729088, CCNB3, PDCL3P4, TPH2, KCNN3, PIK3C2B, PPFIBP2, LOC441052, LOC729305, ZFHX4-AS1, MFSD6, KIF6, DST, ARHGAP23, SCD, TANK, PLIN3, DFFA, AFDN-DT,
PDE4B, PEAR1, CEACAM4, MAP4K4, HBA1, FAM13C, CRISPLD1, SAMD8, PDK4, LPAR1, PTPRU, EHF, MYOM1, ACTG2, ADARB2, ANKIB1, NPHP3, HIBCH, GCH1, MGC16275, TALDO1, PRIMA1, EQTN, MAP4K5, EBF3,
ARHGAP11B, SPAST, ZG16B, SNX29, GPC6, SHTN1, PIK3R6, CDC14B, DYNC1LI2, ZEB2, GALNTL6, NDRG1, CLEC1A, AMPD3, OR7E24, CHST6, HADHB, HVCN1, ARMH3, ANKRD40, WNT5A, DMRTC2, SERPINE2, KIF5B, TERT,
TMEM165, SPOPL, LOC442517, TMEM164, P2RY14, PHLDA1, PAPPA, SLC25A28, PPIP5K2, IRAK3, WNK1, LRP2, TBC1D8B, LIMCH1, LOC283683, NEK3, MAP4, PKP4, BEND4, MYO1A, DSEL, ANGPTL4, SH3YL1, C1QL1, FAM225B,
C6orf89, TP53INP2, ZBTB37, DOCK1, MT2A, HEYL, CPOX, CCDC88A, SHISA3, SNX6, ZCCHC24, SLCO1A2, DEPDC7, CUEDC1, USH1C, PIGM, SASH1, ZDHHC20, JAM3, PDE11A, CTNNA3, ELAPOR2, MAPRE1, OR7G1, TNFRSF21,
ELF1, PHF8, NLN, FRYL, PHLDB1, SLC25A35, GPRC5B, HYPK, SLC17A8, BHLHA15, PCDH15, PRELID3B, C12orf76, MVB12B, NCKAP1L, GALNT6, DNAJC6, LOC642441, ZNF705A, ABCA8, HPGD, SLC39A11, PRRG1, TMTC2, FBLN5,
C1orf198, PDGFA, AGPAT4, TAPT1-AS1, MAT2A, SNHG5, IL1RAP, CRYGD, FANCL, DOCK10

Low expression (223):
NFKBIL1, EFHC1, RIC3, CBR3, HELQ, USF1, LGALS7B, TSNAXIP1, GP6, DOP1B, C2orf15, SPC24, CTBP2P5, SFTPD, TPX2, FIBCD1, LOC400684, INO80E, PLPBP, AP1AR, SIX6, ERAL1, POP1, NAB2, SSU72P1,
FASTKD2, CD247, CIBAR1P2, ZNF223, UBXN11, SDF4, DPY19L2P2, TTTY4B, SMIM8, UBL4A, ACTL6B, SLC25A34, MSL3B, AP4M1, XRCC6P5, ZNF702P, KHDC1L, THYN1, H1-10, MRPL39, FHIP2A, GALNT17, FBXO17, SPATA31C1, LOC100131289,
MCM4, CCHCR1, SULT1A2, EIF1AD, PKP2, LYPLA2P1, CEP76, ZNF441, UGCG, CTAGE1, FHOD1, ETV1, CT47B1, KIF18B, SULT1A1, LOC171391, CCDC57, CALCB, UNC5A, CNOT9, ZNF559, PRCC, ZNF658, MARCHF9, EFCC1,
NAT14, CAMTA2, DGCR5, MAIP1, RABL2A, ATP2B1, FAM13A, U2AF1L4, QTGAL, DECR2, TNFRSF6B, ABCB9, MAP2K5, NDST2, LIN37, ZNF419, KHDC1, SESN1, MTFMT, WFDC12, MAP3K12, ADM5, SKIDA1, RHOV, PPP3CA-DT,
TIGD3, ZNF79, PABPC4, DYRK1B, HEXB, UTS2B, ATP5PF, CARMIL2, KREMEN2, GTF2A1, SEPTIN14, ACTR3B, LRRC74BNL, HSF2, YWHAH-AS1, VPS16, ATP8B2, CSPP1, CUL1, RNF31, GRIK5, TBC1D3, COQ3, NUDT9, RIN1,
NRIP1, ZNF232, ACTR3C, ZBED8L, ST6GALNAC4, MOSPD3, C19orf73, CIBAR1, ZNF57, PGP, ZNF48, ULBP2, AFTPH, GRPR, DPEP1, PKD1, METAP1, ST3GAL2, CHRNA9, KLF10, CDH22, MZF1, TKTL1, VPS26B, INHA,
ZNF876P, FBXO11, LINC02877, RAD51C, SNHG10, ZNF567, TBC1D25, EGLN2, RRH, PRSS3, STK11IP, DGKI, ATP13A1, LY6E, IFT140, HYLS1, DHX8, RNF123, RSRC2, MAP10, ZNF256, TMEM250, POLR1C, MIIP, CDC123,
SPATA7, PTGR1, CAPN5, THOC5, PRAP1, VCX3A, ZNF304, DNTTIP1, ZIC5, HAX1, LOC200726, STEAP2, KLC2, C8orf34, SETD1B, TTC33, CAMKK1, BMPER, CDK7, PPL, SPACA1, CCDC62, NR2F6, PHYHIP, YARS2,
FAM78B, SPRN, BICDL1, PLCL2, ZNF747, HCFC1, EDC4, TIAM1, SCN10A, MRPL14, DSN1, PPP3CA, CSNK2A2, MRPL16, KCNK4, ZNF432, YEATS4, PHTF1, SMARCB1, KRTAP17-1, ACTR1B, PNMA1, TENT5B
